Organism: Homo sapiens
Source: Enrichr library PFOCR Pathways 2023
Set type: genes read from a pathway figure of a published paper
Resource: https://pfocr.wikipathways.org/

Genes (11):
IRAK1, IRF3, SETD7, CXCL1, MST1, IRAK4, TAFAZZIN, CXCL2, SAV1, MYD88, NLRC4

Gene set: PMC5923349 F3
Study: PMC5923349
